Organism: Homo sapiens
Source: ChEA3 tissue library, brain
Content: genes co-expressed with the factor in samples of this tissue

Co-expressed genes (300):
OFD1P15Y, MMP28, SEMA3B, SIRPG, MAG, RP11-68D16.1, CARNS1, CMTM5, GPER1, RTEL1P1, MOG, LRRC32, MAL, RNASE1, FAAH, CNP, FA2H, PRR18, GJC2, HHATL, HAPLN2, PAQR6, CSRP1, DBNDD2, PLEKHB1,
GPR37, MYRF, TMEM235, CRYBA2, SLC5A11, EFHD1, PADI2, NDUFA5P10, SEPTIN4, HEPN1, CHADL, PLXNB3, LHPP, APOD, KLK6, GPIHBP1, IPO13, GPRC5B, BOK, HSPA2, MBP, TMEM63A, TF, GJB1, CDK18,
APLP1, CNDP1, RAPGEF3, SFTPC, GSN, TP53TG5, ARRDC2, ELOVL1, TTYH2, PPP1R14A, SNORC, DAAM2, QDPR, SNHG28, SLC35G6, ABCA2, PTGDS, OPALIN, REG4, CRYAB, BIN1, OR2L5, TMEM125, CERCAM, TSC22D4,
PRSS3, SIRT2, RNH1, HDAC11, CAPN3, NDRG1, RGCC, TP53INP2, KCNJ10, SHISA4, CYP27A1, RTKN, SOX10, LMTK1, PLEKHH1, COL9A2, HIP1R, MAP6D1, S100B, SLC48A1, CBR1, NR0B2, IGSF8, LDHD, BCAS1,
LGALS7, GLDN, SEMA4D, TMEM151A, TSPAN15, MOBP, TMEM144, CLDND1, PHLDB1, ERBB3, CLDN11, SUN2, SGK1, SEPTIN8, DPP7, ERMN, FEZ1, AGT, RBP4, SLC31A2, NDRG2, SSH3, PDK4, ADIRF, CTSF,
ARHGEF37, LGI3, DYSF, FAM107A, TMEM273, SELENOW, APLNR, IZUMO4, LPAR1, HSPB8, EPS8L3, SEC14L5, TMEM130, TGFBR3L, PC, S1PR5, CDC42EP1, ARHGAP23, TUBB4A, ABTB1, CNTN2, NIPAL3, ROGDI, ANKRD65, WBP2,
GIMAP6, FGF1, ADORA1, C10orf90, ZCCHC24, ADRA2B, SLC38A3, RASAL1, RAMP1, ITM2C, ELMO1, USH1C, COBL, SRCIN1, TOM1L2, TNS2, PLAAT3, ITPK1, TPPP, VSIG8, MAGEA12, INF2, PDZK1IP1, APBB1, MAN2A2,
FOXO4, ASPDH, MYO15B, FAM50B, PLIN4, PINK1, ENPP2, ADARB2, LPAR5, ASPHD1, PI16, AIFM3, ADAP1, PDIA2, ACO2, GNA15, CST3, SH3GLB2, RAMP3, ALAD, ALDOC, ARHGEF4, NINJ2, SPRYD3, NACAD,
DNAJB2, FLOT1, PPP1R16B, GUK1, RNF220, CYP2J2, LCNL1, ATP6V0E2, PIK3IP1, ABCG4, PLPP2, TMCC2, ZBTB47, SHTN1, MMD2, CLPSL1, OMG, FAIM2, PLP1, EVI5L, MAP4, JOSD2, TUBA8, ITGAM, CLPTM1,
ITPKB, YPEL3, PMP22, RTL8C, NCDN, UGT8, GPR37L1, RP11-12J10.3, EVI2A, PLEKHG3, SLC25A18, HID1, FXYD1, SELENOP, LDB3, TMEM278, VWA1, ABHD8, LBP, PRKCZ, KIAA0930, SMIM24, CCND3, MIR1199, BTBD16,
PNPLA6, HDAC5, FBXO2, TBCB, SIGLEC5, TUBA4A, KCNF1, PIP4K2A, EEIG1, KCNJ9, ALDH4A1, PXK, TMEM59L, KCNAB2, MAPK8IP1, ACSBG1, SLC6A12, CTRB1, CHAD, SLCO1A2, TUBB4AP1, HTRA1, P4HTM, HSPB2, STOML1,
MAP1LC3A, KIF1C, VSIR, TRAV41, EPN2, RASD2, KRT17P2, SIRPA, NDUFS7, DMBT1, PAQR4, PCSK1N, ELOBP1, PEBP1, RAB4B, COL16A1, RHOB, SNCB, LYNX1, SPOCK1, TPPP3, ADAMTS8, MGLL, IL17RC, ALDH2

Transcription factor: ZFP57 (ZFP57 zinc finger protein)
